# antibacterial innate immune response

Organism: Homo sapiens
Source: Gene Ontology annotations
Aspect: biological process
Evidence codes: IBA biological aspect of ancestor; IDA direct assay; IEA electronic annotation; IMP mutant phenotype; ISS sequence or structural similarity

An defense response against a bacteria mediated through an innate immune response. An innate immune response is mediated by germline encoded components that directly recognize components of potential pathogens.

Genes annotated directly (22):
- APOL1 (apolipoprotein L1): involved in, IDA PMID:12621437; IDA PMID:17192540
- CAMP (cathelicidin antimicrobial peptide): acts upstream of or within, IDA PMID:16177355
- CXCL6 (C-X-C motif chemokine ligand 6): involved in, IEA
- DCD (dermcidin): involved in, IDA PMID:15670776
- DEFB103A (defensin beta 103A): involved in, IDA PMID:16436752
- DEFB136 (defensin beta 136): involved in, IDA PMID:34481960; IBA
- EPX (eosinophil peroxidase): involved in, IDA PMID:12540536; IDA PMID:18694936; IEA
- IL33 (interleukin 33): involved in, ISS (occurs in bone marrow macrophage); IBA; IEA
- LTF (lactotransferrin): involved in, IMP PMID:9596699
- MARCHF2 (membrane associated ring-CH-type finger 2): involved in, ISS
- MIRLET7B (microRNA let-7b): involved in, IDA (occurs in macrophage) PMID:29471394
- MPEG1 (macrophage expressed 1): involved in, ISS
- NFKB1 (nuclear factor kappa B subunit 1): involved in, IDA PMID:20406817
- NOD2 (nucleotide binding oligomerization domain containing 2): involved in, IDA (part of antibacterial innate immune response) PMID:20406817; IDA PMID:20406817
- RASGRP4 (RAS guanyl releasing protein 4): involved in, ISS; IEA
- ROMO1 (reactive oxygen species modulator 1): involved in, IDA in interaction with taxon 1280 PMID:22083756; IDA in interaction with taxon 1773 PMID:22083756; IDA in interaction with taxon 487 PMID:22083756; IDA in interaction with taxon 562 PMID:22083756; 3 more
- SLC15A2 (solute carrier family 15 member 2): involved in, IDA PMID:20406817
- STING1 (stimulator of interferon response cGAMP interactor 1): involved in, IDA PMID:21813773; IDA PMID:21947006; IDA PMID:22705373; IDA PMID:29694889
- TFEB (transcription factor EB): involved in, IDA PMID:32753672; IDA PMID:35662396
- TLR2 (toll like receptor 2): involved in, IDA PMID:20406817
- TLR6 (toll like receptor 6): involved in, IDA PMID:20406817
- UMOD (uromodulin): involved in, IDA PMID:32616672

Complexes and other annotated entities (1):
- TLR2-TLR6 toll-like receptor complex: involved in, IDA PMID:20406817

Identifier: GO:0140367
Parent terms: is a defense response to bacterium; is a innate immune response
